104 min post first-cleavage Ce
Caenorhabditis elegans, WormBase development annotations

The time period encompassing the 104th minute post first cleavage at 20 Centigrade with respect to Sulston's lineage tree.

Identifier: WBls:0000215
Parent terms: is a occurrent; is a C. elegans life stage occurring during gastrulation; part of gastrulating embryo Ce

Genes expressed at this stage: WBPaper00040986 (8):
- hnd-1 (Hand transcription factor 1)
- F38C2.7 (C3H1-type domain-containing protein)
- ref-1 (Regulator of fusion ref-1)
- med-2 (GATA-type domain-containing protein)
- end-3 (GATA-type domain-containing protein)
- tbx-8 (T-box transcription factor tbx-8)
- end-1 (GATA-type domain-containing protein)
- egl-27 (Egg-laying defective protein 27;GATA-type domain-containing protein)
